Set: Basolateral amygdalar nucleus, posterior part
Species: Mus musculus (genes given as human orthologs)
Database: Harmonizome dataset Allen Brain Atlas Adult Mouse Brain Tissue Gene Expression Profiles
Set type: tissue
Association: gene-tissue associations by differential expression of gene across tissues
Measurement: gene expression by in situ hybridization

High expression (761):
THBS3, DIO3, ROR1, SLC1A1, TNNI3K, GINS3, A1CF, GABRA2, NKAIN2, CCN3, CCDC148, CEP55, SNX12, EIF2AK3, FBF1, ILF2, ATP6V1A, PTX3, SLC17A4, TBX20, CIMIP6, TARM1, THY1, GARIN5A, TCEAL5,
DYNLL1, ZNF395, B3GNT4, EPB42, WTIP, OCRL, CBL, FBXL6, QTRT1, ADNP, ZNF706, PCNX1, SNRNP27, NFYB, ABHD17C, MPST, WSB2, TEX10, ZNF652, PCDH19, ACP7, MZB1, LMO7, HOOK1, COMMD4,
CFAP251, CFAP276, ASCC2, MED23, SH3BP1, MATN2, MARCHF9, ZXDC, CRACR2A, UBE2Q1, FAT1, MARCHF6, MED22, GPM6A, CENPC, LYPD1, L2HGDH, XPO7, KCTD6, MACROD2, ARHGEF28, BLCAP, BRD7, ACP3, THRA,
RCOR1, MTDH, JAZF1, SHTN1, AMBRA1, NEURL1B, URB1, MPDZ, SLC52A2, EDAR, LRRN4CL, FGR, SLTM, RPUSD1, TAF1A, GLOD4, ZDHHC21, DPY30, AMPH, F7, SLC39A1, ALCAM, NXNL1, PLAUR, LPAR3,
ARL8B, PTPRK, ODAD3, PCSK9, MIS18BP1, EIF4EBP2, MEAF6, SLC24A3, ACVR2A, CPD, UBIAD1, SLC35D2, PRR3, KCNU1, PYY, WT1, TNR, USP46, TFDP1, PFKL, CELSR2, PPFIA2, MAMSTR, RNASE6, IQGAP3,
PRPF39, ACTG1, FEM1A, RXRB, IRX6, TAF9, CS, VSTM2B, C8orf34, USP10, RPL22, TBC1D19, NSUN5, KCTD4, ETFBKMT, SKAP2, ZCCHC3, SLC10A7, ARHGAP1, NUPR2, CEP20, SLIT3, GMIP, LRRC41, CCDC54,
PRKCI, ERP27, RMND1, OR1N2, CHKA, NTRK3, ZNF316, SPG11, ENTREP2, N4BP2L2, CPNE6, LACTB, SCN11A, SRR, PCF11, UCMA, LDAF1, HACE1, MATR3, CYB5B, STK38, RAB43, XPOT, GMEB1, FOXN2,
DCAF7, POLD4, RBM26, ASH1L, BNIP1, ARFGAP3, MBTD1, FAM149B1, NSL1, BRPF3, FBXO16, ABCC1, AK5, CPLX4, SLC39A11, AFF3, NEO1, PRELID2, SYCE3, PODNL1, STKLD1, RNF2, FSTL3, EPHA3, APOM,
MED24, ACSS3, NR2F1, LPCAT3, SLX4, LRRC45, RAI1, C12orf57, ZNF560, MORC2, TMEM138, PPP4R3B, CFAP36, LRRC73, RBCK1, HSBP1, ZNF446, SLC35A4, CDH7, COX7A2, DPH7, HIPK4, TSSK3, YME1L1, XDH,
KRI1, CCHCR1, XKR4, SUGCT, BMP4, KLRG1, CLEC1B, SIRPA, TBC1D12, TAS2R42, CWC25, APH1A, BACC1, FANCG, ASTN1, ZNF777, CHCHD6, ISCA1, CSRNP2, CD68, WWOX, HDAC1, GALK2, ZNF474, NEURL4,
TXNDC15, RAB24, ZKSCAN8, ANAPC16, OTULINL, FBXO21, TRPC4AP, RAB5A, SPRTN, HCAR1, TCTN3, SYT17, ACKR4, SMPD4, ULK4, EIF2B2, SLC9A4, PRELID3B, RBM10, RILPL2, TMEM9, LIPN, LAG3, PTPRU, MIS12,
TUT7, CDKN2A, PKM, C11orf97, CDKN2AIP, SSNA1, VN1R4, EPN2, ELK1, CPT1C, PTRH2, DPP10, NRAS, EFNA1, UGT2B10, DDOST, LHFPL1, PDCD4, RCCD1, LPAR4, ZC3H18, CNIH3, FGF2, MTERF4, GABRA3,
MDFIC, B4GALNT3, ZNF148, DDX54, HOXD4, SIGLEC10, CAMK1G, SLC2A10, FBXL21P, LRRN2, HOXD1, SHCBP1L, FARP1, CLIC5, DDAH2, SOFU1, BCL2L2, CCDC39, DMC1, PEX5, RPS6KB1, HEMK2, AMZ1, BANF1, MYCL,
BLK, DUSP18, PBX2, GRHL1, VPS35, C5, GPR143, BKGD, TAOK1, SERTM1, SLC25A51, TINAG, OLFM1, SPNS2, SLC4A10, DSC3, MIOS, CDYL, ISG20L2, HYCC1, KCNG1, DAB2IP, CHMP2B, AP1S1, ONECUT2,
GMPR2, PATZ1, SNX10, RTP4, USP1, MRPS33, ZC3H14, PSRC1, SRBD1, MACC1, STARD7, PIBF1, CDC6, SLC68A1, ASGR1, ATP6V1F, ECHDC2, MBD1, PINX1, ZNF593, EBNA1BP2, IL27, LRRC56, DNAJC16, FAM110A,
SLC25A44, OAZ3, SPON1, CCDC137, PNMA2, TRIM45, ACVR1, FBXO46, MACO1, DENND4A, SRSF6, CAMK1D, PTP4A2, PGAM5, ADGRF3, SGO1, CPE, NEUROG2, EFL1, GNAI1, CABLES1, POLR3H, CYP8B1, G6PC2, NFU1,
HRAS, ZC3H12B, ULBP1, UTP18, NUDT14, HHIPL2, NOC2L, EPG5, LLGL2, CBY3, PIK3R5, GNPTAB, NXT1, KRT28, DNAJC14, CHRD, NSMCE1, ACVR1C, MAPK1, PLCZ1, MCM2, NUMBL, UBE2C, TGM5, ATG12,
SAMD7, RNF138, ARSA, ARHGEF5, PCK2, RBM15B, CD1D, HPCAL4, CASP7, AGXT, MAD2L1, PRX, HSD3B2, COQ4, COL20A1, LCMT1, ETNK2, MDC1, SSR3, PTPRC, UNCX, ABCA8, IFT38, PAPSS2, FBXL16,
GSTZ1, ABCE1, ANKRD13C, XPO4, PRR15, APEX1, B4GALT6, DLG3, CACNA1B, MOCOS, URI1, GC, KRAS, HESX1, USH1C, ENSA, DGKB, HSCB, AQP11, DYRK2, PATJ, STIM2, ZNF697, SLC30A7, CSF3R,
ADAM10, RAB27A, SUCNR1, ARK2C, DGKG, TAS2R14, ZNF830, SEC22A, TWSG1, AUP1, FETUB, SYTL1, MCEMP1, DUSP19, KLB, LGI1, HAUS8, GABPB2, MED10, CREB3, BMP5, GAPDHS, RAD18, FAM131A, ABHD16A,
ZDHHC7, LRIG2, CREBRF, TMEM256, CHEK1, TSC22D2, ESS2, PLSCR3, IFT22, MMP20, SLITRK5, INTS13, LARGE1, HIF1A, ENDOV, TPM3, B4GALT3, PLA2G15, SNCA, RAB3D, SOCS2, SORBS2, HSPA1L, C12orf71, TEX38,
MMD, EFTUD2, DNAJA1, CREB1, KDELR1, CCND2, KCTD14, LARS1, SLC75A1, AQR, COX6B2, TFAP2B, HTR3A, NAPEPLD, DR1, TRAPPC3L, CLBA1, QTMAN, GAL3ST3, AGPAT5, AASDH, POLR2A, KLHL26, CSNK2A1, SAMD4B,
TBL1XR1, PRKAR2B, YIPF5, ZBTB40, TAF11, GALC, SLC9A2, TIMP2, SBDS, C4orf33, ARMC8, EXOC7, CACNG8, ALG14, LYSMD4, RNASEH2B, CSTF3, CNRIP1, DNAJC8, SPINK8, RNASE2, CENPE, LY6H, TP53I11, KIF6,
CCDC57, PCDH20, TEFM, INPP5E, GPRIN1, KCNMB3, RAX, NOP16, AP5M1, PPP1R9A, THYN1, ARHGDIA, SMC2, PRR23A, SMO, ASCL2, ELF2, MMRN2, MYOG, UNC5A, TRIR, PEAK1, KCNV2, POLR1B, MINDY2,
GFM2, SLC25A23, TMEM132A, AUTS2, CNTD1, GLO1, PLGRKT, RIOK3, PON3, HPCAL1, CRTAM, POC1A, HOXB3, PTPRG, POLR3C, SACK1G, SDCCAG8, ATP2B4, PPAN, GABRB3, TMEM247, OOEP, ZNF286A, SPTY2D1, KCTD18,
NECAB2, KLK7, SPPL3, CMBL, PADI6, ASXL3, ELFN2, NANOS2, RNF167, POMK, NIFK, CLIP4, FAM120C, ARHGEF7, PXDN, RXFP3, HPS1, NACC1, C6orf141, ZNF180, TRHR, ATP6V1G2, ATAD2B, CHRNA7, POLR1D,
ERN2, MMP19, SV2B, CD6, COLGALT1, SERPINA6, CAP1, MPV17, TAS1R2, TPP1, MAPK7, LOC100130301, SLC22A14, CCNY, PECR, TRIM56, OLR1, WRAP53, PALMD, CD2, TRPC5, MXD4, NKAP, NSG2, FKBP14,
PSMD3, PTGES3L, RREB1, CCDC169, LTN1, ANKRD2, RTF2, MRPL44, OTOF, RMND5B, FBXO6, UIMC1, GCKR, FYCO1, GRXCR1, MICAL1, TRPV6, STOM, RASAL1, LSM12, MAGEB5, NEGR1, GDAP1L1, FBXO45, ZNF672,
ADAMTS8, SYN2, FCSK, SEC63, TFPI2, DHX30, CYB561A3, SCML4, F11R, TMA7, IQCH, NAF1, OSBPL10, GAB3, PARP8, GOLGA1, PUM3, ARPC5, EDA2R, ANGPTL3, DNAJB11, ITGB3, CPPED1, RPH3AL, PLPPR1,
C5orf52, ADGRA2, NOL11, LRRIQ1, PLXND1, DOK3, VPS16, IFT56, GRIK4, NVL, SLC17A5, EFNA3, FAM241B, DHDH, SPIB, TUBE1, ESYT2, HSH2D, FGB, CLDN9, JMJD4, ZEB2, LRRC14, GRAMD1B, SHPK,
CARM1, GRPR, MBLAC2, NLRP6, NECTIN1, LIMA1, ENTPD6, COL4A1, TRAF7, FEZF2, ARHGEF18

Low expression (811):
PLAAT1, RPE65, TMX3, TM9SF4, LIPM, RBM27, ZC4H2, BSND, TMEM52, SCGN, MICB, LOC102723903, PACSIN3, PHACTR4, HIP1R, DEPTOR, PPY, LRRC3C, ADORA2A, LDLRAD3, PAPPA2, TMEM185B, HIVEP1, LPO, PAQR7,
DDX59, MUL1, ANXA4, TTPA, AMDHD1, CLDN12, ZNF276, SLC12A8, TRIM68, MYF5, FAM162B, IGSF3, MOB3B, ITGA3, TVP23A, DNAJC5B, TBX2, NIPSNAP2, SLC12A3, PTGDS, SULT6B1, SCRN2, KIRREL2, PLCXD2, H3C15,
YIPF1, SPATA3, ABHD10, CASQ2, ANKDD1B, NHERF1, PACSIN2, PEX13, TCF7L1, MBIP, SLC38A2, MKRN3, UAP1, KLK6, HCN4, KLK14, RASIP1, DDX17, RIN2, SEC24C, ITPR3, ITFG2, GNGT1, SLC23A2, CCDC185,
PPHLN1, LOC100129924, AKAP12, SLC35E2B, TRIP6, FZD1, FAM163A, SERPINF1, CD14, ZIC5, TMPRSS5, C20orf173, RCAN2, OR4E2, GOLGB1, CLCA4, ACSL3, DRAXIN, KYAT1, FASTKD3, ZBTB7A, CYP27A1, EPAS1, DCX, ERICH1,
PRDX1, TNFSF13B, IK, PRND, TSTD2, DNAJC5G, MGST2, GOLPH3L, LGI3, DNAJC19, TRIM31, OR1L8, PIP4P2, USF3, SLC39A2, SLC5A9, AWAT2, TOR4A, UROD, PLEKHG6, GLRA1, NT5E, PLA2G4A, KCNIP4, GDF2,
TSPAN12, LIF, MYL12B, CMPK2, EMC8, RBM48, ABCA12, RNF8, CYP2R1, NFATC1, TRIM47, BET1, NR1H2, DISP1, MSANTD3, BEAN1, TMEM192, RIPPLY2, COL11A2, CSF2RA, SORD, WBP2NL, SEPTIN7, AUH, FABP12,
LINGO4, PRPSAP2, MAP3K6, MRPL24, PDE7B, ZBTB39, UQCC6, THNSL1, SLC9A8, FKBP9, SLC1A2, IRF7, FBXO3, TEDC1, CIB1, GRHL2, BCL6B, PCYT2, MMP3, SMU1, MITD1, METRN, CDH12, CHRNE, GABRG3,
UBE2V2, DIP2B, OTOP3, PIP5KL1, SHCBP1, MTM1, GULP1, ZNF827, GJC3, CHCHD3, MRGPRX1, ANXA5, AGTRAP, TST, CD3G, PLA2G2E, NCOA4, NIPA2, CHMP4C, NUDT4, TBC1D9B, MS4A7, ASGR2, SAT1, CARMIL2,
PLIN4, RAB21, EFR3B, DDX11, AFAP1, CACNA2D2, VMP1, JUP, STK24, PIR, RTL8C, HAL, MB21D2, SARDH, KCNH8, FAM20C, ZNF444, INCENP, STK33, PLCL1, GLDN, C6orf136, RIPK2, MUM1, C2CD4A,
DMRTB1, TSLIG2, PDYN, HPSE, GSR, VWF, FAM170B, RIT2, COXFA4L2, DTWD2, SESTD1, PLP2, RAB13, RIMOC1, PARP10, ADAMTSL5, PGLYRP2, SCAMP1, TCAF2, ADAT2, MAP4K2, NTAQ1, HORMAD1, LBX1, MIEF2,
PKNOX1, MARCHF8, TMOD1, SGF29, PCDHB8, TSPAN8, ZNF251, CTSV, OR52H1, C11orf52, PLIN5, LGMN, CAMK2G, PROM2, CARNS1, FN3K, SLC7A6, ALDH5A1, SLU7, FAM90A1, IMPDH1, KMT2A, ZNF358, AIG1, NOVA1,
C20orf141, REEP4, NKRF, FNBP1, FOXR1, MAP3K21, FUT9, PGM3, DENND5B, CNTN6, CCM2, PDCD6IP, MXD3, SLAIN2, FKBP7, MORF4L1, OR3A3, DNAAF9, HOXB2, CITED1, ITGAX, EEF2, IQSEC3, ALDH9A1, RAD9A,
IL10RA, SACK1D, ZFHX4, CCL11, MRPL13, INKA1, ZSCAN5B, CFH, KIF13A, NAXE, EIF4EBP1, TIRAP, ALDH1A2, MMP2, CXCL3, PRCC, ITGB1, BOK, CACNA1S, PLCB4, EPB41L3, SGO2, TTBK2, TMEM151B, HEPACAM2,
PTGFR, NT5C3A, TXNRD1, ZHX2, PAPPA, C6orf120, CCDC184, DNMT1, MARF1, CCN2, ZNF775, APBB1, PLEKHG1, KCNA7, CD164L2, SLC26A3, TCHP, CACNA2D3, PHF5A, ITGA7, PKN2, MS4A3, TCERG1L, EEF1AKMT2, TMEM250,
ARHGEF10L, KCNQ1, GLUL, HOGA1, HOXD12, MARVELD3, COASY, NOP10, PSENEN, BLTP2, KNTC1, GATA2, PPP2R1A, OSBPL9, WNK1, PRDM11, AIFM1, OASL, TRIM66, VWA8, AVPI1, UTF1, DENND4B, TXNDC16, SLC25A27,
ZDHHC16, CD93, SLC8A3, LIPF, NUP98, SMC1A, PAK4, HVCN1, MCMDC2, GOLPH3, PLIN3, FANCC, SMARCA5, IL17RC, LY6G6C, PSMG2, MTUS2, TAF15, MON1B, CRAMP1, GCH1, IGHMBP2, ADARB1, SMARCC2, LRRC10B,
DNMT3B, SLC10A3, FUNDC2, SLC6A13, SLC28A2, KCTD8, ZBTB7B, NTN4, PIAS2, GEMIN7, SENP5, PEX7, SDR42E1, PMP22, ALDH1L1, TNS2, LONP2, ADGRF5, UCK2, EVA1A, OPALIN, EFHD1, IDUA, UFC1, CARMIL1,
PEDS1, KLF3, CHRNA3, HIGD1C, COLEC12, CRPPA, SNAPC4, CPSF1, FRMD4B, ADAMTSL3, ACVR2B, ZNF566, LRRC20, TBC1D23, MOSMO, RAB39A, SVIP, FHOD3, HEATR5A, IGFBP2, NOP9, RASSF9, SLC39A14, PANK4, MPZL3,
CPEB2, B4GALT5, CLIC4, SELENOI, CPTP, TRMT11, RCBTB2, TSHB, PLA2G2D, SCNM1, TMEM127, SNRPD1, NOG, CCP110, SLC20A2, TIMM8A, MAGEA10, DERL3, SUV39H2, SBK3, BEND5, FAM209B, DNAJC27, NSD2, RASL12,
KIF5A, NMRAL1, INPP5A, CMKLR2, CD109, GPR37L1, MAPT, IFNGR1, MAF1, OR10Q1, CKAP2L, PCBD1, RAB44, B4GALT4, KCNJ8, CWF19L2, MAVS, SNX19, FBXO5, SETD7, OR10W1, PPEF1, CHGB, C9orf50, EPYC,
SHC1, TRIM26, GBE1, DUSP3, PGCKA1, ITGB3BP, BCL2L1, TBC1D30, TSSK1B, MTRF1L, HOXA5, MED8, SAMD10, ARRB1, PSMB6, TSR2, GAREM2, EGFLAM, C6orf118, ISL1, SFR1, SLC39A13, C9orf152, GALNT12, PLOD1,
FAF2, TANGO6, HADHB, BEST1, ING1, TTC1, ABCC4, OPLAH, LCT, GMEB2, DGAT1, RIC8B, MIER1, RAP1GAP, KIAA2013, AMIGO1, ARHGEF15, SERPINB1, RFT1, APEH, PSMC6, SEMA4C, LPAR1, TPRA1, PELO,
COX6A1, NUDT18, ADSS1, C1orf53, SNX29, GLRA4, ZNF398, TMBIM4, RIC8A, ACSF3, FA2H, FBXO17, NRIP2, CHCHD10, MCM8, PLCD1, FAM184A, ZFHX3, PSAT1, SIAH1, ANGPT4, IMPG2, LINGO3, SMC6, MARK4,
PDE8A, EMC10, GSTCD, COXFA4L3, WDPCP, METTL21A, UPK2, FBXW10, XPR1, CARD6, TLCD3B, TSACC, CAVIN1, CES4A, CCDC97, CTNNAL1, PLD5, PXYLP1, WBP1, DVL2, KCNJ10, MEIS3, ZNF426, MYO1A, EFEMP1,
SEMA7A, ZCRB1, CD82, RGS7, PCDHB16, PDP2, SUCLG1, NR1D2, ART1, CDH20, LBR, HAUS4, LEPROTL1, GABRA6, NFIA, OCSTAMP, RPS20, ASPNAT, ZDHHC22, MAP4K4, PDGFRB, MRPL1, CDH19, FREM2, CLDND1,
RGS9BP, SUFU, COLEC11, GRM3, STPG4, RPS6, IAH1, ACBD3, ZKSCAN5, USF2, FAM169A, NALF1, TLN1, NANOS1, CATSPERD, MAP2K6, PHF2, MDGA1, DBP, CYP4F8, EHD2, TMCO1, LTC4S, CDR2L, SORBS3,
FGF18, FERMT3, VSIG2, SIRT1, WNT8B, STK11, CCDC92, SLC51A, RND2, PIRT, MCPH1, PTAR1, PPP1R21, TTC39A, NDUFAB1, C5orf15, GRID2, LIN7C, RELA, NOS2, ZBTB12, GFRA4, SYDE1, TDRD1, UBE2U,
SLC34A1, WIPI1, PPP4R1, MAPK6, NBAS, SLC25A33, PLCB2, SNAPIN, CAPN2, NFE2, RIC3, SUCLA2, DCP2, EMP3, CHPT1, APOC2, NHEJ1, ELOVL5, SIRT4, FBXO33, HLF, RANGAP1, MYH13, UCK1, GNB3,
PIK3CA, RACK1, FNDC5, CKM, LRG1, MVB12A, AGXT2, OR10V1, SMARCD2, CHRNA2, CRYAB, EPS15, C16orf95, HAS1, PALS2, SCN1A, CCDC47, RNF13, RAMAC, FBXO32, CDKN1B, RUNX1T1, COX7B, CELA1, CD300A,
AKAP10, RMND5A, KBTBD3, NDUFA12, TNNT1, DUSP2, DHDDS, PDXK, AWAT1, PHPT1, TBK1, LRCH1, ACACA, KLHL9, ELOVL3, PAPOLB, HAUS1, COPG2, VAT1, SPOCK3, TMEM145, GJB1, PUS7L, SELENOP, RAN,
NDUFS3, DDR1, RNF216, ZNF598, ZNF385A, TMEM89, TXNRD2, SHE, LHX9, ANKRD55, GPR75, S100A3, PSEN1, MOK, EIF5, BARX1, ZSCAN29, IL4I1, CRYGN, LY6G6D, PRMT6, SPSB1, BRF2, NDUFA1, PIGX,
ERMARD, EXOC3L2, CCNDBP1, CHGA, SCUBE2, PPTC7, AGAP1, ELOVL4, HDAC8, NDUFA8, PADI2, COX5A, CNTN2, TRIM32, ALPK2, ZNF608, DDAH1, RGMB, CCT3, NAA30, OXA1L, ZMYM4, JARID2, CADM3, EPHB1,
SCN4B, YIPF7, PKN3, FAM221B, MID2, ABHD4, AZIN2, LBH, CSRP1, ZBTB5, ZPR1
